Organism: Caenorhabditis elegans
Source: Alliance of Genome Resources disease annotations
Evidence codes: IEA electronic annotation

Associated genes (1):
- sem-4 (Spalt-like protein sem-4): implicated via orthology, IEA based on SALL4 (Hsa)

Disease: IVIC syndrome
A syndrome characterized by radial ray defect of variable severity, mixed congenital hearing loss, mild thrombocytopenia, and external ophthalmoplegia that has material basis in heterozygous mutation in the SALL4 gene on chromosome 20q13.2.
Identifier: DOID:0111381
Synonyms: Instituto Venezolano de Investigaciones Cientificas syndrome; oculo-oto-radial syndrome; oculootoradial syndrome; OORS; radial ray defects, hearing impairment, external ophthalmoplegia, and thrombocytopenia
Parent terms: is a autosomal dominant disease; is a imperforate anus; is a thrombocytopenia; is a syndrome; is a ophthalmoplegia; is a Congenital Hand Deformities; is a Bilateral Hearing Loss
